Organism: Drosophila melanogaster
Source: FlyEnrichr library GO Biological Process 2018
Set type: genes annotated to a Gene Ontology biological process

Genes (20):
Anp, Diap2, Dif, dl, Dredd, Dro, Fadd, Hel89B, IKKbeta, imd, key, Parp1, PGRP-LC, PGRP-SA, Rel, SPE, spz, Tab2, Tak1, Tl

Set: positive regulation of antibacterial peptide biosynthetic process (GO:0006963)
